Organism: Candidozyma auris
Source: Gene Ontology annotations
Aspect: biological process
Evidence codes: IEA electronic annotation

Genes annotated directly: acts upstream of or within, IEA (5):
B9J08_002030, B9J08_002051, B9J08_005310, B9J08_004791, B9J08_000094

Further genes annotated to more specific terms (1):
B9J08_003761

GO term: maintenance of DNA repeat elements
Any process involved in sustaining the fidelity and copy number of DNA repeat elements.
Identifier: GO:0043570
Parent terms: is a DNA metabolic process; is a chromosome organization
Child terms with annotated genes: maintenance of rDNA (1)
